positive regulation of lipid metabolic process
Schizosaccharomyces pombe, Gene Ontology annotations

Any process that activates or increases the frequency, rate or extent of the chemical reactions and pathways involving lipids.

Identifier: GO:0045834
Synonyms: positive regulation of lipid metabolism; up regulation of lipid metabolic process; up-regulation of lipid metabolic process; upregulation of lipid metabolic process
Parent terms: is a positive regulation of metabolic process; is a regulation of lipid metabolic process
Regulates: positively regulates lipid metabolic process
Child terms with annotated genes: positive regulation of steroid metabolic process (1); positive regulation of lipid biosynthetic process (2); positive regulation of phospholipid metabolic process (1)
Aspect: biological process
Evidence codes: EXP inferred from experiment

Genes annotated directly (1):
- mga2 (IPT/TIG ankyrin repeat-containing transcription regulator): involved in, EXP PMID:39652606

Further genes annotated to more specific terms (2):
- duc1 (protein duc1)
- scp1 (Sre1 cleavage-activating protein Scap Scp1)
